Disease: LRP5-related primary osteoporosis
Species: Homo sapiens
Database: GenCC gene-disease validity submissions
Identifier: MONDO:0044675

Genes (1):
- LRP5 (LDL receptor related protein 5): supportive (autosomal dominant, Orphanet) PMID:15824851
